# regulation of microtubule cytoskeleton organization

Organism: Danio rerio
Source: Gene Ontology annotations
Aspect: biological process
Evidence codes: IBA biological aspect of ancestor; IEA electronic annotation; IMP mutant phenotype; ISS sequence or structural similarity

Any process that modulates the frequency, rate or extent of the formation, arrangement of constituent parts, or disassembly of cytoskeletal structures comprising microtubules and their associated proteins.

Genes annotated directly (5):
- atat1 (alpha tubulin acetyltransferase 1): involved in, IEA
- cep70 (centrosomal protein 70): involved in, IEA
- efna5b (ephrin A5b): involved in, ISS
- ek1 (eph-like kinase 1): involved in, ISS
- ift54 (intraflagellar transport 54): involved in, IMP PMID:26487268; IBA; IEA

Genes annotated directly: involved in, IBA (7):
bicd1a, gsk3ba, gsk3bb, map6a, map6b, map6d1, mid1

Further genes annotated to more specific terms (42):
apc, apc2, bora, camsap1b, camsap2a, camsap3, ccsapa, clasp1a, clasp1b, clasp2, clip1a, dync1li1, dync1li2, fsd1, gas2l1, gas2l2, inpp5jb, map1aa, map1sb, mapre1a, mapre1b, mapre3a, mapre3b, nat9, rae1,
sass6, senp6a, si:ch211-266i6.3, ska1, ska2, ska3, slain2, spast, stil, stmn2a, stmn3, stmnd1, tbcd, tpra, tprb, tpx2, zgc:66447

Identifier: GO:0070507
Synonyms: regulation of microtubule cytoskeleton organisation; regulation of microtubule dynamics
Parent terms: is a regulation of microtubule-based process; is a regulation of cytoskeleton organization
Regulates: regulates microtubule cytoskeleton organization
Child terms with annotated genes: regulation of microtubule polymerization or depolymerization (30); regulation of spindle organization (13)
